Organism: Homo sapiens
Source: ChEA3 tissue library, skin
Content: genes co-expressed with the factor in samples of this tissue

Co-expressed genes (300):
HEY1 MNX1 POU4F1 CDX2 BARHL2 LBX1 HOXD13 ZNF768 E2F6P4 HMX1 GATA4 RHOXF1P3 CRYGD PRDM13 RADX RPS2 ZNF703 SPDYC PDX1 AMOT HOXB9 CSNK1E GBX1 SHISA8 CDC25A
RP6-24A23.6 RPRM EXO1 ZCCHC12 SPINK2 RP11-345F18.1 DHFR FOXRED2 TAS2R2 RPS4X RPL39 ZNF503 IRS4 LRFN1 ALKAL1 CDC7 USP1 TOMM20 PARP1 RNF138 RP11-415I12.2 CDT1 NKX3-2 SLAIN1 NUP62CL
ESX1 UTS2R C19orf81 MAZ FOXC1 NKX2-4 RBBP7 RHOXF1P1 P2RX2 SMIM45 CSPG5 BCOR IGLVIVOR22-1 GPC5 HAND1 HOXA5 PPP1R8 PDXP NTMT2 RP11-761N21.2 CALCB HMGN1 CYP4F32P HES4 RAC3
ABCC8 EPHA7 PNMA8A H1-0 C1orf35 RNF40 MANEAL DTL PDIA2 NKX2-2 RBM11 PYCR2 AK2 NUP133 EEF1G RPSA ATP6V0E2 GPR27 TBX20 COQ8A SCML1 MIEF1 ASB12 EMD BEX2
EMX1 RBBP4 HPCAL4 CBY2 MYBL2 HDAC1 RASGEF1C AD000091.3 SERBP1 NKRF FUZ NKX2-3 GDI1 PRMT6 RIPPLY2 AP000936.1 NKX6-1 ARF1 LIN9 CRHR1 MAGEA2B RFC5 FEN1 CIMAP1D C1QL4
RPA2 GSTM3P1 HIRIP3 TAF5L DARS2 HS6ST3 RPRD1A TIMCC SMC1A CTB-52I2.4 YARS1 FBXL21P HNRNPA1 MRPL37 SEPHS2 DIPK1B GLO1 RPL29 SOWAHA NCAPD3 MDK CKB PRR14 DUSP9 GSC
HBQ1 RRM2P3 PRPS1 UBE2SP2 MZT1 ATF4 NCAPG2 CLEC4F MST1 KHDRBS1 DHX30 DCLRE1A HPRT1 RFC2 PAGR1 FANCI RPL4 ISYNA1 KCNJ4 CCDC181 FAM50A GALNT13 HOXB8 RPL36A LA16C-60H5.7
AC254560.1 URAD NT5C3B SDE2 NUP210 VARS2 ANKRD34B B4GAT1 SNAP91 C2orf72 PYGL ATPAF1 HELT HAUS6 PMAIP1 PAGE4 AIFM1 TMUB1 NUP205 KHK PODXL2 CCT4 MCM7 NRGN AGBL5
PRCC MCM2 CALY RP13-346H10.2 BP-2171C21.4 GLA CDK16 RRP1B RPL6 CCDC117 ADAM11 PVALB PHF6 RPS9 RPS7 NT5C1A RFC3 TEX36 CHERP ADCK2 SRSF9 DONSON TCOF1 HS6ST2 PAN2
DMRT3 GRK6 WDR6 RPL8 LHX1 HOXD10 QRFPR UBA2 C1QBP SCML2 LBR DSCR4 LIG1 ART5 PLS3 HTATSF1 SULT4A1 MAGEA2 EEF2 GPR50 EPHA6 CDCA5 SFXN1 CERS1 HOXC4
HNRNPAB SESN2 MPI FLT4 HOXB4 ZNF853 DOCK3 RPL24 PYGO2 RP11-676B18.2 RHEB SSRP1 PNCK HOXB6 HMGB2 C8orf33 DIS3 ZNF664 RP11-364B14.3 CENPH TMEM38B KHSRP CHTOP OLIG2 HIC2
IQCJ-SCHIP1 MST1P2 CSAG3 DEAF1 PRPF19 ANP32B RUMY4 GPRASP2 CEBPG FBL CSAG2 ADAMTS13 YWHAE ELP1 CA8 NAA10 HAPLN2 TMEM106C MCM4 RPL7L1 PPP4C PHGDH CKS1BP3 PES1 BEX4

Transcription factor: NKX2-5 (NK2 homeobox 5)
